Relations of Homo sapiens RSPH14 in curated interaction databases, through Pathway Commons

RSPH14 interacts with ABI2 (IntAct/BioGRID) [PMID 32296183]; ACSL4 (BioGRID) [PMID 33961781]; AGAP1 (IntAct/BioGRID) [PMID 32296183]; ALS2CL (IntAct/BioGRID) [PMID 32296183]; AP1M1 (IntAct/BioGRID) [PMID 32296183]; AP2M1 (IntAct/BioGRID/HPRD) [PMID 16189514, 32296183]; AP3M1 (IntAct/BioGRID) [PMID 25416956, 28514442, 32296183, 33961781]; BPIFA1 (IntAct/BioGRID) [PMID 32296183]; CCDC102B (IntAct/BioGRID) [PMID 25416956, 32296183]; CDR2 (IntAct/BioGRID) [PMID 25416956]; CNTROB (IntAct/BioGRID) [PMID 32296183]; COG6 (IntAct/BioGRID) [PMID 32296183]; EPHA4 (IntAct/BioGRID) [PMID 28514442, 33961781]; EPS8 (IntAct/BioGRID) [PMID 25814554]; FHL3 (IntAct/BioGRID) [PMID 32296183]; GABPB1 (IntAct/BioGRID) [PMID 25416956]; GOLGA2 (IntAct/BioGRID) [PMID 25416956, 32296183]; ICAM1 (BioGRID) [PMID 33961781]; JUP (IntAct/BioGRID) [PMID 32296183]; KASH5 (IntAct/BioGRID) [PMID 32296183]; KIFC3 (IntAct/BioGRID) [PMID 25416956, 32296183]; KRT15 (IntAct/BioGRID) [PMID 32296183]; KRT31 (IntAct/BioGRID) [PMID 25416956, 32296183]; KRT40 (IntAct/BioGRID) [PMID 25416956]; KRT75 (IntAct/BioGRID) [PMID 32296183].
RSPH14 interacts with KRT76 (IntAct/BioGRID) [PMID 32296183]; LZTS1 (IntAct/BioGRID) [PMID 32296183]; MNS1 (IntAct/BioGRID) [PMID 32296183]; NECTIN2 (BioGRID) [PMID 33961781]; NT5C3A (IntAct/BioGRID) [PMID 28514442, 33961781]; PIBF1 (BioGRID) [PMID 32296183]; POLR1C (IntAct/BioGRID) [PMID 32296183]; PRKD2 (BioGRID) [PMID 33961781]; REL (IntAct/BioGRID) [PMID 25416956]; ROPN1L (IntAct/BioGRID) [PMID 28514442, 33961781]; RPH3AL (IntAct/BioGRID) [PMID 32296183]; RSPH3 (IntAct/BioGRID) [PMID 32296183]; SEPTIN12 (IntAct/BioGRID) [PMID 32296183]; SMAD4 (BIND/HPRD) [PMID 15761153]; TCF4 (IntAct/BioGRID) [PMID 25416956, 32296183]; TMEM9 (BioGRID) [PMID 33961781]; TRAF2 (IntAct/BioGRID) [PMID 32296183]; TRIM27 (IntAct/BioGRID) [PMID 32296183]; TRIM50 (IntAct/BioGRID) [PMID 32296183]; TRIM69 (IntAct/BioGRID) [PMID 25416956, 32296183]; TRIM7 (IntAct/BioGRID) [PMID 32296183]; UBB (IntAct/BioGRID) [PMID 28514442, 33961781]; VPS9D1 (IntAct/BioGRID) [PMID 32296183]; ZNF474 (IntAct/BioGRID) [PMID 32296183]; ZNF629 (IntAct/BioGRID) [PMID 32296183].
RSPH14 is in a complex with CFAP206 (IntAct) [PMID 14681455, 23993197, 25473808, 33852348, 34871179, 36355624 and 1 more]; CYB5D1 (IntAct) [PMID 14681455, 23993197, 25473808, 33852348, 34871179, 36355624 and 1 more]; DNAJB13 (IntAct) [PMID 14681455, 23993197, 25473808, 33852348, 34871179, 36355624 and 1 more]; DYDC1 (IntAct) [PMID 14681455, 23993197, 25473808, 33852348, 34871179, 36355624 and 1 more]; DYNLL2 (IntAct) [PMID 14681455, 23993197, 25473808, 33852348, 34871179, 36355624 and 1 more]; IQUB (IntAct) [PMID 14681455, 23993197, 25473808, 33852348, 34871179, 36355624 and 1 more]; NME5 (IntAct) [PMID 14681455, 23993197, 25473808, 33852348, 34871179, 36355624 and 1 more]; ROPN1L (IntAct) [PMID 14681455, 23993197, 25473808, 33852348, 34871179, 36355624 and 1 more]; RSPH1 (IntAct) [PMID 14681455, 23993197, 25473808, 33852348, 34871179, 36355624 and 1 more]; RSPH3 (IntAct) [PMID 14681455, 23993197, 25473808, 33852348, 34871179, 36355624 and 1 more]; RSPH4A (IntAct) [PMID 14681455, 23993197, 25473808, 33852348, 34871179, 36417862]; RSPH6A (IntAct) [PMID 14681455, 23993197, 25473808, 33852348, 34871179, 36355624 and 1 more]; RSPH9 (IntAct) [PMID 14681455, 23993197, 25473808, 33852348, 34871179, 36355624 and 1 more].